atherosclerosis, coronary; diabetes, type 2
Homo sapiens, Harmonizome dataset GAD Gene-Disease Associations

disease cluster belonging to disease group cardiovascular (Genetic Association Database)

Set type: disease
Association: gene-disease associations curated from genetic association studies
Measurement: genetic association by data aggregation from genome-wide association and other genetic association studies

Genes (7):
ADIPOQ CD36 ENPP1 GCK ITGB3 UCP2 VWF
